GO term: adenosine receptor binding
Species: Mus musculus
Database: Gene Ontology annotations
Description: Binding to an adenosine receptor.
Identifier: GO:0031685
Parent terms: is a G protein-coupled receptor binding
Child terms with annotated genes: A1 adenosine receptor binding (3); A2A adenosine receptor binding (3)
Aspect: molecular function
Evidence codes: IEA electronic annotation; ISO sequence orthology

Genes annotated directly (1):
- Usp4 (ubiquitin specific peptidase 4): enables, IEA; ISO

Further genes annotated to more specific terms (6):
- Grm5 (glutamate receptor, metabotropic 5)
- Hspa8 (heat shock protein family A (Hsp70) member 8)
- Necab2 (N-terminal EF-hand calcium binding protein 2)
- P2ry1 (purinergic receptor P2Y, G-protein coupled 1)
- P2ry2 (purinergic receptor P2Y, G-protein coupled 2)
- Tsnax (translin-associated factor X)
